Organism: Mus musculus
Source: Alliance of Genome Resources curated wild-type expression
Aspect: anatomical structure

Genes expressed here (2):
- Ptch2 (patched 2): (TS24, RNA in situ) PMID:31226309
- Sprr1a (small proline-rich protein 1A): (TS26, RNA in situ) PMID:10771479; (TS24, RNA in situ) PMID:10771479

Structure: hard palate epithelium
Identifier: EMAPA:18953
Parent terms: is a palate epithelium; part of hard palate
